# endocytic recycling (GO:0032456)

Organism: Homo sapiens
Source: miEAA, GO Annotations indirect mature

microRNAs (1018):
hsa-let-7a-5p, hsa-let-7b-5p, hsa-let-7c-5p, hsa-let-7d-5p, hsa-let-7e-5p, hsa-let-7f-5p, hsa-let-7g-5p, hsa-let-7i-5p, hsa-miR-1-3p, hsa-miR-100-3p, hsa-miR-100-5p, hsa-miR-101-3p, hsa-miR-103a-2-5p, hsa-miR-103a-3p, hsa-miR-105-5p, hsa-miR-106a-5p, hsa-miR-106b-5p, hsa-miR-107, hsa-miR-10a-5p, hsa-miR-10b-5p, hsa-miR-1178-3p, hsa-miR-1180-3p, hsa-miR-1180-5p, hsa-miR-1183, hsa-miR-1184,
hsa-miR-1185-5p, hsa-miR-1193, hsa-miR-1200, hsa-miR-1203, hsa-miR-1205, hsa-miR-1206, hsa-miR-122-5p, hsa-miR-1224-3p, hsa-miR-1226-3p, hsa-miR-1228-3p, hsa-miR-1229-3p, hsa-miR-122b-5p, hsa-miR-1233-5p, hsa-miR-1234-3p, hsa-miR-1236-3p, hsa-miR-1237-5p, hsa-miR-1238-3p, hsa-miR-124-3p, hsa-miR-124-5p, hsa-miR-1245a, hsa-miR-1245b-3p, hsa-miR-1245b-5p, hsa-miR-1248, hsa-miR-1250-3p, hsa-miR-1252-3p,
hsa-miR-125a-3p, hsa-miR-125a-5p, hsa-miR-125b-2-3p, hsa-miR-125b-5p, hsa-miR-1260a, hsa-miR-1260b, hsa-miR-1262, hsa-miR-1266-3p, hsa-miR-127-5p, hsa-miR-1271-3p, hsa-miR-1273h-5p, hsa-miR-1275, hsa-miR-1276, hsa-miR-1277-5p, hsa-miR-128-3p, hsa-miR-1286, hsa-miR-129-5p, hsa-miR-1292-3p, hsa-miR-1292-5p, hsa-miR-1294, hsa-miR-1295a, hsa-miR-1299, hsa-miR-1301-3p, hsa-miR-1303, hsa-miR-1304-3p,
hsa-miR-1305, hsa-miR-1306-5p, hsa-miR-130a-3p, hsa-miR-130b-3p, hsa-miR-130b-5p, hsa-miR-132-3p, hsa-miR-132-5p, hsa-miR-1321, hsa-miR-1323, hsa-miR-133a-3p, hsa-miR-134-5p, hsa-miR-1343-5p, hsa-miR-136-5p, hsa-miR-138-1-3p, hsa-miR-138-2-3p, hsa-miR-139-3p, hsa-miR-141-5p, hsa-miR-142-3p, hsa-miR-144-3p, hsa-miR-145-5p, hsa-miR-1468-3p, hsa-miR-147a, hsa-miR-148a-3p, hsa-miR-148b-3p, hsa-miR-148b-5p,
hsa-miR-149-3p, hsa-miR-149-5p, hsa-miR-150-5p, hsa-miR-151a-5p, hsa-miR-152-3p, hsa-miR-153-5p, hsa-miR-1538, hsa-miR-154-5p, hsa-miR-155-3p, hsa-miR-155-5p, hsa-miR-15a-5p, hsa-miR-15b-3p, hsa-miR-15b-5p, hsa-miR-16-2-3p, hsa-miR-16-5p, hsa-miR-17-3p, hsa-miR-17-5p, hsa-miR-181a-2-3p, hsa-miR-181a-5p, hsa-miR-181b-5p, hsa-miR-181c-3p, hsa-miR-181c-5p, hsa-miR-181d-5p, hsa-miR-182-5p, hsa-miR-1827,
hsa-miR-183-3p, hsa-miR-183-5p, hsa-miR-185-5p, hsa-miR-186-3p, hsa-miR-187-5p, hsa-miR-18a-3p, hsa-miR-18a-5p, hsa-miR-18b-5p, hsa-miR-1908-5p, hsa-miR-190a-3p, hsa-miR-1910-3p, hsa-miR-1913, hsa-miR-1915-3p, hsa-miR-192-5p, hsa-miR-193b-3p, hsa-miR-193b-5p, hsa-miR-194-3p, hsa-miR-195-3p, hsa-miR-195-5p, hsa-miR-196a-5p, hsa-miR-196b-5p, hsa-miR-197-3p, hsa-miR-197-5p, hsa-miR-1976, hsa-miR-198,
hsa-miR-199a-5p, hsa-miR-199b-5p, hsa-miR-19a-3p, hsa-miR-19b-3p, hsa-miR-200b-3p, hsa-miR-200c-3p, hsa-miR-203a-3p, hsa-miR-203b-3p, hsa-miR-204-3p, hsa-miR-204-5p, hsa-miR-205-3p, hsa-miR-205-5p, hsa-miR-2052, hsa-miR-206, hsa-miR-208a-3p, hsa-miR-208a-5p, hsa-miR-208b-3p, hsa-miR-208b-5p, hsa-miR-20a-5p, hsa-miR-20b-5p, hsa-miR-21-5p, hsa-miR-210-3p, hsa-miR-210-5p, hsa-miR-211-3p, hsa-miR-211-5p,
hsa-miR-2113, hsa-miR-2115-3p, hsa-miR-2117, hsa-miR-214-3p, hsa-miR-214-5p, hsa-miR-215-3p, hsa-miR-215-5p, hsa-miR-216a-5p, hsa-miR-216b-3p, hsa-miR-217-5p, hsa-miR-218-5p, hsa-miR-219a-2-3p, hsa-miR-219b-3p, hsa-miR-22-5p, hsa-miR-221-3p, hsa-miR-222-3p, hsa-miR-223-5p, hsa-miR-2276-5p, hsa-miR-2392, hsa-miR-24-3p, hsa-miR-2467-3p, hsa-miR-25-3p, hsa-miR-25-5p, hsa-miR-2681-5p, hsa-miR-2682-5p,
hsa-miR-26a-5p, hsa-miR-26b-3p, hsa-miR-26b-5p, hsa-miR-27a-3p, hsa-miR-27b-3p, hsa-miR-27b-5p, hsa-miR-28-3p, hsa-miR-296-5p, hsa-miR-298, hsa-miR-299-5p, hsa-miR-29b-1-5p, hsa-miR-29b-2-5p, hsa-miR-301a-3p, hsa-miR-301b-3p, hsa-miR-302a-3p, hsa-miR-302a-5p, hsa-miR-302b-3p, hsa-miR-302c-3p, hsa-miR-302d-3p, hsa-miR-302e, hsa-miR-302f, hsa-miR-3065-3p, hsa-miR-3074-5p, hsa-miR-30a-5p, hsa-miR-30b-3p,
hsa-miR-30b-5p, hsa-miR-30c-1-3p, hsa-miR-30c-2-3p, hsa-miR-30c-5p, hsa-miR-30d-5p, hsa-miR-30e-5p, hsa-miR-3116, hsa-miR-3118, hsa-miR-3119, hsa-miR-3120-3p, hsa-miR-3120-5p, hsa-miR-3122, hsa-miR-3124-3p, hsa-miR-3125, hsa-miR-3132, hsa-miR-3134, hsa-miR-3136-5p, hsa-miR-3140-5p, hsa-miR-3142, hsa-miR-3144-3p, hsa-miR-3147, hsa-miR-3148, hsa-miR-3149, hsa-miR-3150a-3p, hsa-miR-3150a-5p,
hsa-miR-3150b-3p, hsa-miR-3150b-5p, hsa-miR-3153, hsa-miR-3154, hsa-miR-3157-5p, hsa-miR-3158-5p, hsa-miR-3160-5p, hsa-miR-3161, hsa-miR-3168, hsa-miR-3170, hsa-miR-3175, hsa-miR-3176, hsa-miR-3178, hsa-miR-3179, hsa-miR-3180, hsa-miR-3180-3p, hsa-miR-3180-5p, hsa-miR-3183, hsa-miR-3185, hsa-miR-3190-3p, hsa-miR-3191-3p, hsa-miR-3192-3p, hsa-miR-3192-5p, hsa-miR-3194-3p, hsa-miR-3196,
hsa-miR-3199, hsa-miR-32-3p, hsa-miR-32-5p, hsa-miR-3202, hsa-miR-320a-3p, hsa-miR-324-3p, hsa-miR-324-5p, hsa-miR-326, hsa-miR-328-3p, hsa-miR-328-5p, hsa-miR-329-3p, hsa-miR-330-3p, hsa-miR-330-5p, hsa-miR-331-3p, hsa-miR-335-3p, hsa-miR-335-5p, hsa-miR-338-3p, hsa-miR-338-5p, hsa-miR-33a-3p, hsa-miR-33b-3p, hsa-miR-340-5p, hsa-miR-342-3p, hsa-miR-345-3p, hsa-miR-34a-5p, hsa-miR-34b-5p,
hsa-miR-34c-5p, hsa-miR-3529-3p, hsa-miR-3529-5p, hsa-miR-3605-5p, hsa-miR-3606-3p, hsa-miR-361-5p, hsa-miR-3612, hsa-miR-3613-3p, hsa-miR-3615, hsa-miR-3616-3p, hsa-miR-3616-5p, hsa-miR-3617-3p, hsa-miR-3619-5p, hsa-miR-362-3p, hsa-miR-363-3p, hsa-miR-3646, hsa-miR-3652, hsa-miR-3658, hsa-miR-3659, hsa-miR-365a-3p, hsa-miR-365a-5p, hsa-miR-365b-3p, hsa-miR-365b-5p, hsa-miR-3661, hsa-miR-3662,
hsa-miR-3664-5p, hsa-miR-3666, hsa-miR-3667-3p, hsa-miR-3667-5p, hsa-miR-3668, hsa-miR-367-3p, hsa-miR-3671, hsa-miR-3672, hsa-miR-3679-5p, hsa-miR-3685, hsa-miR-3688-5p, hsa-miR-3689a-3p, hsa-miR-3689b-3p, hsa-miR-3689c, hsa-miR-3689d, hsa-miR-369-3p, hsa-miR-3691-3p, hsa-miR-370-3p, hsa-miR-371a-3p, hsa-miR-371a-5p, hsa-miR-371b-5p, hsa-miR-372-3p, hsa-miR-372-5p, hsa-miR-373-3p, hsa-miR-373-5p,
hsa-miR-374a-3p, hsa-miR-374a-5p, hsa-miR-374b-5p, hsa-miR-375-3p, hsa-miR-376c-3p, hsa-miR-377-5p, hsa-miR-378a-3p, hsa-miR-378a-5p, hsa-miR-378j, hsa-miR-379-5p, hsa-miR-382-3p, hsa-miR-383-3p, hsa-miR-3913-3p, hsa-miR-3913-5p, hsa-miR-3916, hsa-miR-3922-3p, hsa-miR-3922-5p, hsa-miR-3925-3p, hsa-miR-3927-3p, hsa-miR-3928-3p, hsa-miR-3929, hsa-miR-3934-3p, hsa-miR-3934-5p, hsa-miR-3940-3p, hsa-miR-3941,
hsa-miR-3942-3p, hsa-miR-3942-5p, hsa-miR-3944-5p, hsa-miR-3975, hsa-miR-3978, hsa-miR-409-5p, hsa-miR-410-3p, hsa-miR-411-5p, hsa-miR-423-3p, hsa-miR-423-5p, hsa-miR-425-5p, hsa-miR-4252, hsa-miR-4255, hsa-miR-4256, hsa-miR-4257, hsa-miR-4258, hsa-miR-4262, hsa-miR-4263, hsa-miR-4267, hsa-miR-4270, hsa-miR-4273, hsa-miR-4277, hsa-miR-4279, hsa-miR-4280, hsa-miR-4284,
hsa-miR-4287, hsa-miR-4289, hsa-miR-429, hsa-miR-4291, hsa-miR-4292, hsa-miR-4295, hsa-miR-4297, hsa-miR-4302, hsa-miR-4306, hsa-miR-4307, hsa-miR-4308, hsa-miR-431-5p, hsa-miR-4310, hsa-miR-4312, hsa-miR-4314, hsa-miR-4316, hsa-miR-4319, hsa-miR-432-3p, hsa-miR-4320, hsa-miR-4324, hsa-miR-4326, hsa-miR-4329, hsa-miR-4330, hsa-miR-4418, hsa-miR-4422,
hsa-miR-4423-3p, hsa-miR-4425, hsa-miR-4426, hsa-miR-4430, hsa-miR-4436b-3p, hsa-miR-4438, hsa-miR-4439, hsa-miR-4441, hsa-miR-4445-3p, hsa-miR-4445-5p, hsa-miR-4446-5p, hsa-miR-4447, hsa-miR-4451, hsa-miR-4452, hsa-miR-4455, hsa-miR-4458, hsa-miR-4468, hsa-miR-4469, hsa-miR-4471, hsa-miR-4472, hsa-miR-4474-5p, hsa-miR-4477a, hsa-miR-4477b, hsa-miR-4478, hsa-miR-448,
hsa-miR-4480, hsa-miR-4485-5p, hsa-miR-4487, hsa-miR-4488, hsa-miR-4490, hsa-miR-4491, hsa-miR-4494, hsa-miR-4496, hsa-miR-449a, hsa-miR-449b-5p, hsa-miR-449c-5p, hsa-miR-4500, hsa-miR-4502, hsa-miR-450a-1-3p, hsa-miR-450b-3p, hsa-miR-450b-5p, hsa-miR-4513, hsa-miR-451a, hsa-miR-451b, hsa-miR-452-3p, hsa-miR-452-5p, hsa-miR-4522, hsa-miR-4524a-3p, hsa-miR-4525, hsa-miR-4528,
hsa-miR-4530, hsa-miR-4533, hsa-miR-4534, hsa-miR-4537, hsa-miR-4539, hsa-miR-454-3p, hsa-miR-454-5p, hsa-miR-455-3p, hsa-miR-4632-5p, hsa-miR-4635, hsa-miR-4643, hsa-miR-4644, hsa-miR-4646-5p, hsa-miR-4647, hsa-miR-4649-3p, hsa-miR-4650-3p, hsa-miR-4651, hsa-miR-4652-5p, hsa-miR-4657, hsa-miR-4658, hsa-miR-4659a-3p, hsa-miR-4659a-5p, hsa-miR-4659b-3p, hsa-miR-4659b-5p, hsa-miR-466,
hsa-miR-4662b, hsa-miR-4663, hsa-miR-4665-5p, hsa-miR-4667-5p, hsa-miR-4668-5p, hsa-miR-4669, hsa-miR-4672, hsa-miR-4676-3p, hsa-miR-4677-5p, hsa-miR-4684-5p, hsa-miR-4685-3p, hsa-miR-4685-5p, hsa-miR-4686, hsa-miR-4689, hsa-miR-4690-3p, hsa-miR-4691-3p, hsa-miR-4691-5p, hsa-miR-4695-5p, hsa-miR-4696, hsa-miR-4697-3p, hsa-miR-4697-5p, hsa-miR-4698, hsa-miR-4700-5p, hsa-miR-4701-3p, hsa-miR-4703-3p,
hsa-miR-4703-5p, hsa-miR-4706, hsa-miR-4710, hsa-miR-4713-5p, hsa-miR-4716-3p, hsa-miR-4719, hsa-miR-4722-5p, hsa-miR-4723-3p, hsa-miR-4723-5p, hsa-miR-4724-5p, hsa-miR-4727-5p, hsa-miR-4728-5p, hsa-miR-4729, hsa-miR-4731-5p, hsa-miR-4732-3p, hsa-miR-4732-5p, hsa-miR-4733-3p, hsa-miR-4735-3p, hsa-miR-4735-5p, hsa-miR-4736, hsa-miR-4739, hsa-miR-4745-3p, hsa-miR-4749-3p, hsa-miR-4749-5p, hsa-miR-4750-3p,
hsa-miR-4753-3p, hsa-miR-4755-5p, hsa-miR-4756-5p, hsa-miR-4760-3p, hsa-miR-4762-3p, hsa-miR-4763-5p, hsa-miR-4766-5p, hsa-miR-4767, hsa-miR-4768-3p, hsa-miR-4768-5p, hsa-miR-4769-3p, hsa-miR-4772-3p, hsa-miR-4773, hsa-miR-4775, hsa-miR-4778-3p, hsa-miR-4779, hsa-miR-4782-5p, hsa-miR-4783-5p, hsa-miR-4784, hsa-miR-4786-3p, hsa-miR-4786-5p, hsa-miR-4787-5p, hsa-miR-4789-3p, hsa-miR-4789-5p, hsa-miR-4793-3p,
hsa-miR-4795-5p, hsa-miR-4797-5p, hsa-miR-4799-5p, hsa-miR-483-5p, hsa-miR-484, hsa-miR-485-5p, hsa-miR-486-3p, hsa-miR-486-5p, hsa-miR-487a-5p, hsa-miR-487b-5p, hsa-miR-488-3p, hsa-miR-489-3p, hsa-miR-490-3p, hsa-miR-490-5p, hsa-miR-493-3p, hsa-miR-497-3p, hsa-miR-4999-3p, hsa-miR-499a-3p, hsa-miR-499a-5p, hsa-miR-499b-3p, hsa-miR-499b-5p, hsa-miR-5003-3p, hsa-miR-5004-5p, hsa-miR-5006-3p, hsa-miR-5008-5p,
hsa-miR-500a-3p, hsa-miR-500a-5p, hsa-miR-500b-3p, hsa-miR-5010-3p, hsa-miR-5010-5p, hsa-miR-5011-5p, hsa-miR-504-3p, hsa-miR-504-5p, hsa-miR-505-3p, hsa-miR-508-5p, hsa-miR-5087, hsa-miR-5088-3p, hsa-miR-5089-5p, hsa-miR-509-3-5p, hsa-miR-509-5p, hsa-miR-5092, hsa-miR-5100, hsa-miR-511-3p, hsa-miR-512-3p, hsa-miR-513a-3p, hsa-miR-513a-5p, hsa-miR-513b-3p, hsa-miR-513b-5p, hsa-miR-513c-3p, hsa-miR-514a-5p,
hsa-miR-515-3p, hsa-miR-516b-5p, hsa-miR-5186, hsa-miR-5189-3p, hsa-miR-518a-5p, hsa-miR-518c-5p, hsa-miR-5191, hsa-miR-5192, hsa-miR-5193, hsa-miR-5195-3p, hsa-miR-519a-3p, hsa-miR-519b-3p, hsa-miR-519c-3p, hsa-miR-519d-3p, hsa-miR-519e-3p, hsa-miR-520a-3p, hsa-miR-520a-5p, hsa-miR-520b-3p, hsa-miR-520c-3p, hsa-miR-520d-3p, hsa-miR-520d-5p, hsa-miR-520e-3p, hsa-miR-520g-3p, hsa-miR-520h, hsa-miR-524-5p,
hsa-miR-525-5p, hsa-miR-526b-3p, hsa-miR-526b-5p, hsa-miR-527, hsa-miR-532-3p, hsa-miR-532-5p, hsa-miR-542-3p, hsa-miR-544a, hsa-miR-545-5p, hsa-miR-548ac, hsa-miR-548ae-3p, hsa-miR-548ah-3p, hsa-miR-548aj-3p, hsa-miR-548aj-5p, hsa-miR-548al, hsa-miR-548am-3p, hsa-miR-548ao-3p, hsa-miR-548ao-5p, hsa-miR-548aq-3p, hsa-miR-548as-3p, hsa-miR-548at-5p, hsa-miR-548au-3p, hsa-miR-548aw, hsa-miR-548ax, hsa-miR-548az-5p,
hsa-miR-548bb-3p, hsa-miR-548d-3p, hsa-miR-548f-5p, hsa-miR-548g-3p, hsa-miR-548g-5p, hsa-miR-548h-3p, hsa-miR-548j-3p, hsa-miR-548n, hsa-miR-548o-3p, hsa-miR-548p, hsa-miR-548t-5p, hsa-miR-548v, hsa-miR-548x-3p, hsa-miR-548x-5p, hsa-miR-548z, hsa-miR-550a-3-5p, hsa-miR-550a-5p, hsa-miR-551a, hsa-miR-551b-3p, hsa-miR-551b-5p, hsa-miR-552-5p, hsa-miR-5579-3p, hsa-miR-5580-3p, hsa-miR-5581-5p, hsa-miR-5582-5p,
hsa-miR-5584-3p, hsa-miR-5586-3p, hsa-miR-5586-5p, hsa-miR-5589-3p, hsa-miR-5589-5p, hsa-miR-561-3p, hsa-miR-561-5p, hsa-miR-564, hsa-miR-567, hsa-miR-5680, hsa-miR-5685, hsa-miR-5689, hsa-miR-5690, hsa-miR-5691, hsa-miR-5692b, hsa-miR-5692c, hsa-miR-5696, hsa-miR-5698, hsa-miR-5702, hsa-miR-5706, hsa-miR-573, hsa-miR-574-5p, hsa-miR-576-5p, hsa-miR-579-3p, hsa-miR-580-3p,
hsa-miR-580-5p, hsa-miR-583, hsa-miR-586, hsa-miR-590-3p, hsa-miR-591, hsa-miR-598-3p, hsa-miR-599, hsa-miR-603, hsa-miR-607, hsa-miR-608, hsa-miR-6083, hsa-miR-6085, hsa-miR-6086, hsa-miR-6089, hsa-miR-6124, hsa-miR-613, hsa-miR-615-3p, hsa-miR-615-5p, hsa-miR-616-5p, hsa-miR-6165, hsa-miR-617, hsa-miR-619-5p, hsa-miR-623, hsa-miR-625-5p, hsa-miR-627-3p,
hsa-miR-628-5p, hsa-miR-629-3p, hsa-miR-631, hsa-miR-634, hsa-miR-642a-3p, hsa-miR-642a-5p, hsa-miR-642b-3p, hsa-miR-642b-5p, hsa-miR-645, hsa-miR-647, hsa-miR-6499-3p, hsa-miR-6499-5p, hsa-miR-650, hsa-miR-6502-3p, hsa-miR-6504-3p, hsa-miR-6506-5p, hsa-miR-6507-5p, hsa-miR-6509-3p, hsa-miR-651-3p, hsa-miR-6511a-5p, hsa-miR-6512-3p, hsa-miR-6513-5p, hsa-miR-6514-3p, hsa-miR-6515-3p, hsa-miR-6516-3p,
hsa-miR-6516-5p, hsa-miR-654-3p, hsa-miR-655-5p, hsa-miR-658, hsa-miR-659-3p, hsa-miR-660-3p, hsa-miR-660-5p, hsa-miR-661, hsa-miR-663a, hsa-miR-664a-3p, hsa-miR-664b-3p, hsa-miR-665, hsa-miR-668-5p, hsa-miR-670-3p, hsa-miR-670-5p, hsa-miR-6715a-3p, hsa-miR-6717-5p, hsa-miR-6720-5p, hsa-miR-6721-5p, hsa-miR-6724-5p, hsa-miR-6728-5p, hsa-miR-6730-3p, hsa-miR-6731-5p, hsa-miR-6732-5p, hsa-miR-6733-5p,
hsa-miR-6734-3p, hsa-miR-6735-3p, hsa-miR-6735-5p, hsa-miR-6736-3p, hsa-miR-6736-5p, hsa-miR-6739-3p, hsa-miR-6739-5p, hsa-miR-6742-3p, hsa-miR-6746-5p, hsa-miR-6747-3p, hsa-miR-6749-3p, hsa-miR-675-3p, hsa-miR-6750-5p, hsa-miR-6751-5p, hsa-miR-6752-5p, hsa-miR-6753-3p, hsa-miR-6754-5p, hsa-miR-6755-5p, hsa-miR-6756-5p, hsa-miR-6758-3p, hsa-miR-6758-5p, hsa-miR-6762-3p, hsa-miR-6763-5p, hsa-miR-6764-5p, hsa-miR-6766-5p,
hsa-miR-6767-3p, hsa-miR-6768-5p, hsa-miR-6769b-3p, hsa-miR-6771-3p, hsa-miR-6771-5p, hsa-miR-6773-3p, hsa-miR-6773-5p, hsa-miR-6774-5p, hsa-miR-6776-3p, hsa-miR-6776-5p, hsa-miR-6777-5p, hsa-miR-6778-5p, hsa-miR-6779-5p, hsa-miR-6780a-3p, hsa-miR-6780a-5p, hsa-miR-6782-3p, hsa-miR-6785-5p, hsa-miR-6787-3p, hsa-miR-6787-5p, hsa-miR-6788-5p, hsa-miR-6790-5p, hsa-miR-6791-3p, hsa-miR-6791-5p, hsa-miR-6792-3p, hsa-miR-6793-3p,
hsa-miR-6794-5p, hsa-miR-6795-5p, hsa-miR-6799-5p, hsa-miR-6803-5p, hsa-miR-6805-3p, hsa-miR-6806-5p, hsa-miR-6807-3p, hsa-miR-6807-5p, hsa-miR-6808-5p, hsa-miR-6809-3p, hsa-miR-6811-3p, hsa-miR-6813-5p, hsa-miR-6815-3p, hsa-miR-6816-5p, hsa-miR-6817-3p, hsa-miR-6817-5p, hsa-miR-6818-5p, hsa-miR-6819-3p, hsa-miR-6821-5p, hsa-miR-6822-5p, hsa-miR-6823-5p, hsa-miR-6825-5p, hsa-miR-6829-3p, hsa-miR-6830-5p, hsa-miR-6831-3p,
hsa-miR-6831-5p, hsa-miR-6832-3p, hsa-miR-6832-5p, hsa-miR-6833-3p, hsa-miR-6833-5p, hsa-miR-6835-3p, hsa-miR-6835-5p, hsa-miR-6837-5p, hsa-miR-6839-5p, hsa-miR-6842-3p, hsa-miR-6842-5p, hsa-miR-6844, hsa-miR-6847-3p, hsa-miR-6847-5p, hsa-miR-6849-3p, hsa-miR-6851-5p, hsa-miR-6853-3p, hsa-miR-6854-3p, hsa-miR-6855-3p, hsa-miR-6855-5p, hsa-miR-6856-5p, hsa-miR-6857-3p, hsa-miR-6858-5p, hsa-miR-6859-3p, hsa-miR-6859-5p,
hsa-miR-6864-3p, hsa-miR-6865-3p, hsa-miR-6867-3p, hsa-miR-6867-5p, hsa-miR-6868-3p, hsa-miR-6869-5p, hsa-miR-6870-5p, hsa-miR-6872-3p, hsa-miR-6873-3p, hsa-miR-6873-5p, hsa-miR-6874-3p, hsa-miR-6875-3p, hsa-miR-6877-3p, hsa-miR-6877-5p, hsa-miR-6878-5p, hsa-miR-6879-3p, hsa-miR-6879-5p, hsa-miR-6881-3p, hsa-miR-6883-3p, hsa-miR-6883-5p, hsa-miR-6884-3p, hsa-miR-6884-5p, hsa-miR-6885-3p, hsa-miR-6885-5p, hsa-miR-6887-5p,
hsa-miR-6888-3p, hsa-miR-6889-5p, hsa-miR-6890-3p, hsa-miR-6890-5p, hsa-miR-6891-3p, hsa-miR-6892-3p, hsa-miR-6893-3p, hsa-miR-6893-5p, hsa-miR-7-5p, hsa-miR-708-5p, hsa-miR-7106-5p, hsa-miR-7107-3p, hsa-miR-7107-5p, hsa-miR-7109-3p, hsa-miR-7109-5p, hsa-miR-7110-3p, hsa-miR-7110-5p, hsa-miR-7111-3p, hsa-miR-7111-5p, hsa-miR-7113-3p, hsa-miR-7113-5p, hsa-miR-7114-3p, hsa-miR-7151-3p, hsa-miR-7151-5p, hsa-miR-7152-5p,
hsa-miR-7154-3p, hsa-miR-7156-3p, hsa-miR-7156-5p, hsa-miR-7157-5p, hsa-miR-7158-3p, hsa-miR-7160-5p, hsa-miR-7161-3p, hsa-miR-7162-3p, hsa-miR-744-5p, hsa-miR-760, hsa-miR-761, hsa-miR-764, hsa-miR-766-3p, hsa-miR-766-5p, hsa-miR-769-3p, hsa-miR-769-5p, hsa-miR-7703, hsa-miR-7843-3p, hsa-miR-7843-5p, hsa-miR-7845-5p, hsa-miR-7846-3p, hsa-miR-7851-3p, hsa-miR-7853-5p, hsa-miR-7854-3p, hsa-miR-7855-5p,
hsa-miR-7977, hsa-miR-802, hsa-miR-8052, hsa-miR-8053, hsa-miR-8059, hsa-miR-8060, hsa-miR-8063, hsa-miR-8066, hsa-miR-8068, hsa-miR-8069, hsa-miR-8077, hsa-miR-8079, hsa-miR-8082, hsa-miR-8084, hsa-miR-8085, hsa-miR-8089, hsa-miR-8485, hsa-miR-873-5p, hsa-miR-875-3p, hsa-miR-877-3p, hsa-miR-877-5p, hsa-miR-887-5p, hsa-miR-888-3p, hsa-miR-890, hsa-miR-891a-3p,
hsa-miR-892c-3p, hsa-miR-9-5p, hsa-miR-922, hsa-miR-92a-2-5p, hsa-miR-92a-3p, hsa-miR-92b-3p, hsa-miR-92b-5p, hsa-miR-93-3p, hsa-miR-93-5p, hsa-miR-936, hsa-miR-939-5p, hsa-miR-940, hsa-miR-944, hsa-miR-95-5p, hsa-miR-9500, hsa-miR-96-3p, hsa-miR-96-5p, hsa-miR-98-5p
